# ZNF2 (zinc finger protein 2)

Organism: Homo sapiens
Source: ChEA3 tissue library, prostate
Content: genes co-expressed with the factor in samples of this tissue

Co-expressed genes (300):
ZCWPW2, KHK, CFAP210, RPL31, ERMN, PECR, IL24, NENF, GASK1A, TMEM17, EOMES, MAEL, FCF1P2, STK16, SMARCAL1, FLACC1, CTD-2124B8.2, ARL5C, HNRNPA1P3, TBCAP2, CHCHD5, ATP6V1E2, HMGN1P10, GRK4, CHRNG,
FAHD2A, NPRL2, COA5, PDE6B, E2F6, ECE2, MYL10, SLC49A3, KIF9, LOXL3, ALKBH4, DALRD3, EFCAB10, C1orf35, ABHD1, FNBP1P1, NR1I3, RBM44, C2orf15, ING2, HADHA, LYG1, PPP1R14D, NDUFS6, NPB,
DUSP28, TMEM81, AL513523.1, AL513523.2, AC136289.1, RP11-23E10.4, CAMKMT, ATRIP, ZMYND10, GTPBP8, CEP19, UCN, FRG1CP, CCDC174, KLHL30, GUSBP5, CCNI2, CTD-2369P2.10, RPL21P33, NEMP2, RP11-694I15.7, IMP4, TUSC2, UBE2F, DRC12,
CTD-2090I13.3, GBA1LP, CDHR4, ADAM5, PIGM, RP11-111H13.1, RP1-296G17.3, GLB1L, PFN4, HS3ST1, DLEC1, CIDECP1, RFX8, MRPL30, SNORC, TMEM18, EXOSC9, SPATA31H1, PRR23C, MISO1, PIGX, ESPNL, CWC22, OR8B5P, RETREG2,
SERPINB10, SIX3, ANKRD20A17P, ARHGEF33, MYLK4, JMJD4, DPP6, SHC1P2, AC009967.3, GPR35, TEKT3, NUDT6, ZNF502, STMND1, ASPRV1, XXCOS-LUCA11.5, LIPT2, PJVK, CXCR2P1, M1AP, HDDC2, POC1A, EFCC1, NHEJ1, NAP1L6P,
SYN2, HDAC11, MGC2752, PAICSP1, RPL35A, RPF2, SLC67A2, HOATZ, NMUR1, MTND4P30, FAHD2CP, TM4SF19, ZNF771, MTCO3P21, RNASEH1, PPOX, DGCR6, AC083899.1, SLC36A3, IAH1, NLRC4, LSMEM2, P2RX3, FUZ, OXER1,
TLR10, RAB13, AL592183.1, MPV17L2, RP11-724O16.1, ADGRF3, CLEC4F, RP11-29H23.5, SLC7A13, GJC2, PHKG1, PPP1R27, RPL37A, SLC25A48, RP11-734E19.1, MBD4, FAM161A, TYW2, HTRA2, FOXH1, RPGRIP1, CGREF1, OR7E91P, SFMBT1, FAM229B,
SIL1, NDUFAF4P3, DEGS2, SCFD2, NPM1P4, PSMD10P2, RPL12P13, SUN3, CCR3, MATN3, POLR3K, SLC6A1, RP11-315D16.2, LL0XNC01-131B10.2, MON1A, SAMD3, BRICD5, TUBA5P, ZG16, CTU1, FTOP1, MIEN1, ZNF414, GINS2, FAM78A,
AC097359.2, RP11-480O10.2, SRPK2P1, RPL23AP38, FASLG, SNRNP48, PLD5, AC013264.1, RP11-34P1.1, FAM221B, CCDC121, DGAT1, ALG6, GGTA2P, QRSL1, RP11-36C20.1, RSPH9, RP11-358L22.2, HOXD3, CNGA1, FMO3, POMC, SLC39A4, SPDYE7P, NTMT1,
RP11-354K4.1, RP11-345J4.5, ZNRD2, RMND5B, SH2D1B, ECEL1, XXYLT1, RNPEPL1, RP11-113I24.1, AC093162.5, RPL15P3, TMEM223, CCRL2, DNAJC30, SLC60A2P1, TM7SF2, METRN, GAREM2, GBP1P1, TMEM41A, ABCG5, IFT122, CIMIP2C, HMGB1P31, RP11-130L8.3,
RPL12P27, KRTAP5-4, RSRC1, RPL23AP57, PDCD1, VAX2, TBCAP3, COPS6, AC111200.2, POLE4, DNASE2, DRC1, CENPK, HMGB1P3, CRTAM, MIXL1, ANKRD53, FOXP3, PTRH1, VIT, PTGDR2, ZNF257, FAM78B, ENOX2, CRIPT,
AC109829.1, YWHAEP1, IFT54, MGMT, RP5-928E24.4, B3GALT4, RPL21P122, XX-CR54.1, AL354828.1, MXD3, AIPL1, RPSAP69, RP11-820K3.2, TMEM37, ST13P2, KCNK2, LDHBP1, PCGF1, RP11-290O12.1, HMGB1P1, GS1-309P15.4, UBE2D4, RP11-90O23.1, SUSD4, RPSAP18
